Gene list: vein disease
Species: Homo sapiens
Database: Harmonizome dataset DISEASES Text-mining Gene-Disease Association Evidence Scores
Description: A vascular disease that is located_in a vein. (Human Disease Ontology, DOID_866)
Set type: disease
Association: gene-disease associations from automated text-mining of biomedical literature
Measurement: association by text-mining

Genes (445):
EVL, F2, SERPINC1, ALB, F5, SST, PROS1, AFP, PARVA, GOT1, F8, ALPP, ALPG, ALPL, GOT2, F3, PLG, RAB3D, GNRH1, F7, MTHFR, PLAT, GLTP, FOXC2, MMP2,
ACR, JAK2, HSPA2, VWF, MMP9, SZRD1, CCIN, FBL, CRP, ATP12A, ATP4A, SHBG, ICAM1, NALF2, FBLL1, SELE, JMJD6, PIGA, BCHE, VCAM1, IL31RA, SOD2, CDC26, PGRMC1, TIMP1,
TUBE1, INS, MMP1, HSF5, SERPINF2, SERPIND1, OR4F29, SEMG2, CD79A, HIVEP1, CAMP, APOH, RPL36, PRL, CIRBP, TTR, MTA1, HLA-B, SELP, FN1, WIPF2, MMP3, SERPINE1, DRG2, SELL,
CD34, HSFY1, HSFY2, ANAPC4, PRM2, GPX5, HYLS1, GPX4, REN, GGT1, BIN2, AVP, DNTT, TUBGCP4, GPX1, COL3A1, NOS3, EDN1, BAX, VCL, HIF1A, CYTIP, TGFB1, P2RX1, KNG1,
IL6, PPT1, CD68, ACP3, C4A, GCG, ADH7, IGLV1-36, GALNT14, ATP5F1D, ANKLE1, UTP4, HBA1, IFT122, PATE1, F9, LDHC, ARL2BP, MPO, VARS1, ATP2C1, ITGA2, HBA2, SLC25A16, MGP,
VILL, VEGFA, G6PC3, TIMP2, CDK5RAP3, POLL, RGS3, TRPC4AP, MLN, CASP3, CAND2, AGGF1, TTC12, GAST, SUPT20H, GGT2P, MT1M, SLC35B4, ACP4, PCNA, SEPTIN2, LOXL1, GSTM1, CDC16, ALK,
SCG5, ADO, TF, ACE, PTS, AMH, FTH1, FTL, TNF, CAT, PIGY, FAT3, SEMG1, ITGAM, NDUFB9, CASP9, CD4, ARAP2, SMUG1, NAA10, IGLL5, TNP1, PER1, ITGA4, PLAU,
F12, HP, MYOCD, GZMM, HPR, EZR, GRHL1, NOS2, SLC4A4, RLN2, THBD, TAC3, RND1, CATSPER1, APOLD1, CROCC, AMD1, TPP2, GSTT1, GSTT4, WAC, USF2, GTSE1, TIMP3, IARS1,
PER2, PPBP, MAN2C1, COX5A, LIG3, PGC, POMP, PCM1, NR1D1, FBXO44, POU2F1, NDUFS4, SYNM, BORA, F13A1, OR10K1, HSF2, OS9, SLC2A10, ITM2B, TLE5, PTGES3, SYCP3, C1QTNF12, PARP14,
MMP13, POMC, RELT, FUT4, PF4, KRTAP1-3, RXFP1, KRTAP1-1, STPG1, FICD, UNK, FGF2, SUCLG1, STAR, MMP7, GANC, PSMA6, PHLDA1, AMHR2, AQP9, CCM2, MT-ATP8, FSHB, PRM1, ALDH3A1,
IRX2-DT, ZNF85, DAZ1, ADH1A, YES1, CHRFAM7A, ADH4, KAT8, ZBTB48, CYP4A11, WRNIP1, GLG1, TCEA1, PCLAF, SLC25A19, LHB, ALYREF, DAZ2, GPR148, HEXD, CCDC27, ACP1, CYP4F2, XPR1, PSG9,
CLNK, TDO2, FBLIM1, GSTA3, GSTA2, GSTA4, RARS1, GSTA1, HSP90AA1, HSPA1B, SH2B3, PROK2, GNAQ, HLA-C, TTPA, ANXA5, ASRGL1, AMY2A, GP2, CYP3A4, ADH1B, INSL3, MLXIPL, NDP, ARRB2,
CDO1, BMPR2, MVD, AMELY, SEM1, PEPD, GNA11, AR, LEPR, AMELX, TP53, SPAG7, PRKCD, TGFB3, ALDH2, TBX22, LDHA, CDT1, HCCS, BSN, VGF, SRCIN1, FHIT, CD55, PTPRE,
ENTPD1, PTPRD, CPB2, ITGAL, DNM1, PNMA1, PTP4A1, PHF12, MPL, HRK, FHL1, DUOXA1, DMRTA1, WRAP73, CD59, FLNA, BID, TNKS, FOXP2, RERE, TGFB2, CYP2J2, BLVRB, MMP14, CA6,
MIRLET7C, TBX1, MON1A, HINT1, SNRPD1, UBA52, SLC50A1, POLK, DHFR, GBE1, CHMP2A, VPREB1, VKORC1, SLC25A20, HRH2, PRDM2, CYS1, OR6B2, BLOC1S6, PLA2G6, ATAD3A, IL7R, FOXD3, CCL1, RASA1,
ERAS, TRIM37, CRLF1, TFPI, RXFP2, F13B, FBN1, RDH11, TPM4, BIN1, VANGL2, KCNAB2, CYP2E1, CCR8, VANGL1, EFS, CLDN3, IL1A, LST1, FOXC1, CMA1, SYNE1, NONO, IVL, APLNR,
P2RY6, NCR3, TWIST2, PTGES2, FGD1, PRSS21, MMP25, SEPTIN9, VIL1, PPIG, PITX1, MUC5B, IL1B, POU2F3, LTBP3, CA2, LATS2, IFNA1, COL14A1, RUNX1T1, TOX, CYLD, FBN2, DLL1, SORD,
KCNJ13, AGTR1, IDUA, BLVRA, CLDN5, FDPS, DHODH, CCNI, IL2RA, CYP2A6, GLB1, CXCL8, CASP8, DAXX, RNH1, LTBP2, FASLG, C1S, TPI1, EPHA4
